Organism: Homo sapiens
Source: UniBind robust binding sites (part 1 of 2)
Method: ChIP-seq peaks with a well-placed motif match, within 1000 bases of a transcription start site; from most of the collection's experiments

Genes with a site, most supported first (3237):
AL645608.2, ISG15, HES4, PRXL2B, ENSG00000289610, TPRG1L, AL513320.1, TP73, ACOT7, Z98884.1, UTS2, RERE, ENSG00000233268, CTNNBIP1, PEX14, CLCN6, MTHFR, AC254633.1, CFAP107, PRDM2, AL031293.1, KAZN, TMEM51-AS1, CLCNKB, ENSG00000291077,
BX284668.6, ENSG00000290122, UBR4, CAPZB, ENSG00000284710, LOC124903871, DDOST, ENSG00000231978, LINC00339, LINC01635, ENSG00000289694, CDC42, ENSG00000285752, LUZP1, ZNF436, Y_RNA, ZNF436-AS1, ASAP3, PITHD1, ELOA-AS1, RCAN3, SYF2, AL031432.4, AL020996.3, PAFAH2,
UBXN11, RPS6KA1, ENSG00000289452, ARID1A, AL512408.1, ENSG00000290006, PIGV, GPN2, NR0B2, NPM1P39, ENSG00000290123, RCC1, SNHG12, GMEB1, MECR, ENSG00000231251, MATN1-AS1, MIR4420, RN7SKP91, RN7SL371P, ENSG00000229167, AL109945.1, RNF19B, PSMB2, THRAP3,
EVA1B, STK40, MRPS15, SNORA63, ENSG00000235549, RLF, TMCO2, EXO5, ENSG00000238287, LOC100128362, AL391730.2, SCMH1, ERMAP, ENSG00000288955, ATP6V0CP4, ELOVL1, ENSG00000288772, LOC107984948, RPS15AP11, ZSWIM5, NASP, ENSG00000289407, ENSG00000225779, ENSG00000291138, LINC01398,
EFCAB14-AS1, EFCAB14, ENSG00000290081, TAL1, RNF11, AL162430.2, EPS15-AS1, CC2D1B, AL513218.2, COA7, ZYG11B, SCP2, DHCR24, ENSG00000233203, AC096536.2, MIR4422HG, JUN, ENSG00000290013, ENSG00000237352, AL592431.2, AL592431.1, DOCK7, DOCK7-DT, HNRNPCP9, DEPDC1-AS1,
AL353771.1, LINC03102, MSH4, ENSG00000233099, DNAJB4, AC103591.3, ENSG00000213560, SYDE2, BCL10, ENSG00000223653, ENSG00000267561, LINC01140, PKN2, PKN2-AS1, LRRC8B, AL596214.1, TMED5, CCDC18, ENSG00000223745, FNBP1L, TRMT13, SASS6, DBT, RTCA, ENSG00000224616,
EXTL2, AC104506.1, GPSM2, WDR47, TAF13, CELSR2, MYBPHL, ATXN7L2, AMPD2, GNAT2, AL160006.1, CD53, TMIGD3, ADORA3, AL603832.1, LRIG2, LRIG2-DT, DCLRE1B, AP4B1, OLFML3, TRIM33, VANGL1, LOC124904669, IGSF3, WDR3,
GDAP2, SPAG17, LOC105378930, PHGDH, RNVU1-23, ENSG00000285554, MINDY1, CDC42SE1, MLLT11, SNX27, CELF3, MRPL9, OAZ3, THEM4, SPRR2D, PRR9, INTS3, AL513523.4, AQP10, ADAR, SHC1, CKS1B, LENEP, EFNA3, PKLR,
FDPS, RIT1, KHDC4, ARHGEF2, BCAN-AS2, LINC02772, AL138899.1, SPTA1, IFI16, ENSG00000290105, ENSG00000279430, LINC01133, SLAMF6, CD84, F11R, USF1, ENSG00000289121, UFC1, PPOX, ENSG00000290115, B4GALT3, AL592295.4, AL592295.5, FCRLB, DUSP12,
PBX1-AS1, TMCO1, ENSG00000224358, ENSG00000234142, POGK, Z99943.1, ENSG00000250762, ATP1B1, SLC19A2, Z99572.1, PRRC2C, MYOCOS, VAMP4, METTL13, C1orf105, AL139142.1, DARS2, CENPL, ZBTB37, GAS5, RABGAP1L, RABGAP1L-DT, RNU6-307P, ENSG00000289432, ENSG00000270711,
ENSG00000228918, RNASEL, LINC01686, DHX9, ENSG00000287808, SMG7, SMG7-AS1, ENSG00000233583, GLRX2, ASPM, LOC124904478, PTPRC, KIF14, TMEM9, RNPEP, ELF3, ENSG00000232296, PTPN7, LGR6, ADIPOR1, ENSG00000288925, BTG2, BTG2-DT, ENSG00000237379, RNA5SP75,
DSTYK, ENSG00000225063, TMCC2, LOC124900428, MIR205HG, PPP2R5A, LINC02608, AL360091.2, NENF, LOC105372906, RPS6KC1, ENSG00000223869, ENSG00000229016, TGFB2, ENSG00000232480, BROX, AIDA, DEGS1, LOC101927143, WDR26, LBR, SRP9, SDE2, ENSG00000289341, RPS18P3,
IBA57-DT, LOC101927401, H2BC27P, GALNT2, TRIM67, NTPCR, LINC01132, MTR, AL359259.1, AL359764.3, FH, SMYD3-AS1, SMYD3, TFB2M, GCSAML, ENSG00000226191, ENSG00000289367, ZMYND11, WDR37, IDI1, LINC00200, ENSG00000289994, AL513303.1, TUBAL3, FBH1,
LOC105376387, CELF2, USP6NL, ENSG00000289920, PHYH, AL355870.1, PRPF18, MIR1265, HACD1, SLC39A12, NSUN6, AIFM1P1, RN7SKP37, ARHGAP21, PRTFDC1, ENSG00000285859, ENSG00000289350, LINC02652, HMGB1P7, ARHGAP12, ITGB1-DT, MIR3611, CREM, GJD4, LINC01264,
ENSG00000223910, ZNF32-AS1, OR13A1, NCOA4, GDF2, ARHGAP22, CSTF2T, ANK3, AL592430.2, HNRNPH3, PBLD, DDX50, DDX21, SRGN, SUPV3L1, HKDC1, HK1, TACR2, PPA1, DDIT4-AS1, MCU, RNU6-883P, ENSG00000237139, VCL, AC063962.1,
DUSP13B, ZNF503-AS1, ENSG00000233313, ENSG00000277981, RN7SL284P, ZCCHC24, PRXL2A, TSPAN14, BMPR1A, AC067750.1, GLUD1, IFIT3, ENSG00000224289, PCGF5, KIF11, HHEX, EXOC6, AL358613.2, SORBS1, ZNF518A, AC021037.1, RPS2P36, PIK3AP1, MIR607, LCOR,
LOC112268065, Metazoa_SRP, SFRP5, GOT1, GOT1-DT, ENTPD7, AL133353.1, COX15, CUTC, ENSG00000285932, OLMALINC, ENSG00000289301, KAZALD1, KAZALD1-DT, LINC01514, RPS15AP29, GSTO1, SMC3, ZDHHC6, VTI1A, AL139120.1, AL592546.3, SLC18A2, SLC18A2-AS1, ENSG00000271343,
SFXN4, BAG3, AC025947.1, IKZF5, ACADSB, HMX3, AL731577.1, UROS, RNH1, AC131934.1, TSPAN32, NAP1L4, RHOG, ENSG00000230593, AC113331.1, ENSG00000290651, ENSG00000285498, ENSG00000236248, OR52B6, TRIM6, TRIM6-TRIM34, TRIM5, TRIM22, GVINP2, ENSG00000291143,
PPFIBP2, AP006259.1, WEE1, LINC02709, SBF2-AS1, ENSG00000254554, AMPD3, EIF4G2, LOC101928053, LOC124902629, ENSG00000289919, MICAL2, AC013549.3, LINC00958, BTBD10, AC021269.3, CYP2R1, MIR6073, ENSG00000256464, SPTY2D1, NAV2-AS3, HTATIP2, PAX6, QSER1, DEPDC7,
CSTF3, CSTF3-DT, CD59, CAT, PDHX, APIP, ENSG00000289526, SLC1A2-AS1, COMMD9, AC010768.2, SLC35C1, AMBRA1, ATG13, HARBI1, MADD-AS1, SPI1, MIR4487, APLNR, CNOT12, AP000781.1, SLC43A3, SLC43A1, TIMM10, YPEL4, CLP1,
LINC02739, ENSG00000255139, RN7SKP192, MS4A3, TMEM258, FEN1, MIR611, FADS1, MIR1908, FADS2, BEST1, FTH1, ENSG00000279491, RPS2P37, AP003064.1, SCGB1A1, TUT1, ENSG00000255508, B3GAT3, SNORA57, CSKMT, ENSG00000255432, C11orf98, LBHD1, UQCC3,
ZBTB3, POLR2G, WDR74, RNU2-2, PLAAT5, PLAAT3, FERMT3, BAD, GPR137, ESRRA, SLC22A11, MAP4K2, ATG2A, CDCA5, ZFPL1, ZNHIT2, AP003068.3, ENSG00000278952, POLA2, ENSG00000285816, AP000944.6, ENSG00000290057, ENSG00000290061, MALAT1, ENSG00000278217,
EHBP1L1, ENSG00000289339, ENSG00000290026, MIR4690, B4GAT1, B4GAT1-DT, MIR3163, PC, ENSG00000179038, PPP1CA, NUDT8, TCIRG1, PPP6R3, ENSG00000260877, NUMA1, LRRC51, LRTOMT, ANAPC15, LOC105369376, ATG16L2, ENSG00000285693, ENSG00000289625, UCP2, AP003717.4, PGM2L1,
AP001372.1, OR2AT4, ENSG00000284722, MIR326, AP001922.6, CLNS1A, RSF1, KCTD14, AP003086.1, LINC02728, CREBZF, LOC101929104, CTSC, LOC101929174, SLC36A4, ENSG00000279454, TAF1D, BKGD, ENSG00000284057, AMOTL1, CWC15, KDM4D, ENSG00000255679, ENSG00000255059, ARHGAP42,
ARHGAP42-AS1, BIRC2, ENSG00000288833, TMEM123, DYNC2H1, ATM, CRYAB, DIXDC1, PTS, SIDT2, CEP164, AP000892.1, MPZL3, CD3D, AP001267.4, ARCN1, CENATAC, ENSG00000255121, VPS11, LOC124902769, HMBS, DPAGT1, USP2, USP2-AS1, ENSG00000289553,
HSPA8, AP000926.2, OR8F1P, OR8B8, ENSG00000229386, ENSG00000290695, CCDC15, CCDC15-DT, APLP2, NINJ2, NINJ2-AS1, AC005343.1, AC005293.1, AC005414.1, ITFG2, ITFG2-AS1, ENSG00000258325, RNU6-174P, TIGAR, LINC02443, SCNN1A, LTBR, ENSG00000255966, LPAR5, COPS7A,
AC125494.3, ENSG00000288814, PTMS, LRRC23, ENSG00000111671, RPL13P5, C12orf57, RNU7-1, U47924.2, MIR141, MIR200C, U47924.1, ACSM4, CD163L1, GDF3, NECAP1, ENSG00000279865, AICDA, M6PR, CD69, CLEC2B, ENSG00000255958, ENSG00000256155, STYK1, ETV6,
BORCS5, LOH12CR2, CREBL2, GPRC5D-AS1, ATF7IP, WBP11, C12orf60, ART4, DERA, RECQL, GOLT1B, KCNJ8, ABCC9, CMAS, C2CD5, ENSG00000250166, ETNK1, ETNK1-DT, SSPN-AS1, TM7SF3, CCDC91, AC022364.1, FAR2-AS1, ERGIC2, LINC00941,
ENSG00000233381, ENSG00000276058, AMN1, AMN1-AS1, RPLP2P4, RESF1, ENSG00000255760, AC016957.2, ENSG00000257094, BICD1, BICD1-AS1, FGD4, GXYLT1, PPHLN1, ZCRB1, TMEM117, PLEKHA8P1, ANO6, SLC38A2, PCED1B-AS1, AC008083.2, ENSG00000257906, RPAP3, ENSG00000257433, AC004241.4,
HDAC7, SENP1, PFKM, ZNF641, AC090115.1, DHH-AS1, TUBA1B, ENSG00000258017, AC125611.3, DNAJC22, SMARCD1, ENSG00000271018, TMPRSS12, RN7SL519P, SLC11A2, TFCP2, KRT77, ESPL1, PCBP2, SCAT2, NFE2, MIR148B, ENSG00000289854, AC009779.5, GDF11,
DNAJC14, TMEM198B, SUOX, AC034102.8, AC034102.4, RNF41, CS, ENSG00000274823, SPRYD4, AC026120.3, STAT6, ARHGAP9, SLC26A10P, TSFM, AC025165.5, CTDSP2, GIHCG, MIRLET7I, LINC01465, MIRLET7IHG, AC048341.2, PPM1H, RASSF3-AS1, AC078962.3, TMBIM4,
ENSG00000228144, SLC35E3, CPM, ENSG00000257818, CNOT2, PRANCR, PTPRR, LOC124902964, ATXN7L3B, AC025257.1, ENSG00000257839, OSBPL8, ENSG00000257526, RPL6P25, ENSG00000279939, ENSG00000257345, ENSG00000257512, SOCS2, SOCS2-AS1, CEP83, CEP83-DT, TMCC3, LOC100287148, FAM149DP, AC007513.1,
TMPO, TMPO-AS1, SLC25A3, CHPT1, AC010205.1, GNPTAB, AC089983.2, APPL2, AC078874.1, TCP11L2, POLR3B, TMEM263, TMEM263-DT, AC078929.1, CORO1C, AC007637.1, KCTD10, GIT2, GPN3, FAM216A, HVCN1, SH2B3, MAPKAPK5, MAPKAPK5-AS1, ENSG00000292259,
RASAL1, DDX54, RITA1, SDSL, ENSG00000257359, MED13L, AC079384.2, AC125603.3, FBXW8, SUDS3, LOC124903031, PXN, RNU4-2, COQ5, C12orf43, P2RX7, P2RX4, KDM2B, ENSG00000256742, LINC01089, VPS33A, ENSG00000256861, CLIP1, ENSG00000280381, AC068790.3,
ZNF664, ENSG00000274874, AC079949.1, AC079949.2, AC079949.5, RAN, SFSWAP, AC137590.2, EP400P1, ZNF140, RNU4-9P, SAP18, TNFRSF19, ENSG00000273628, ATP8A2, USP12, ENSG00000230641, LINC00426, USPL1, HMGB1, SOHLH2, ALG5, ELF1, EPSTI1, DNAJC15,
SMIM2-AS1, ENSG00000277831, LCP1, LRRC63, LINC01198, AL157369.1, FNDC3A, AL161421.1, SETDB2, KCNRG, ENSG00000176124, INTS6-AS1, MIR4703, DHRS12, ENSG00000231856, ENSG00000279677, CKAP2, CKAP2-DT, SUGT1, SUGT1-DT, MIR759, TDRD3, MIR17HG, ENSG00000292285, ENSG00000289887,
ABCC4, ENSG00000234267, ENSG00000285448, CFL1P8, TPP2, ARHGEF7, AL353704.1, RNU1-16P, OR4U1P, OR11H6, CCNB1IP1, OSGEP, APEX1, AL355075.3, RNASE12, EGILA, OR5AU1, TOX4, RAB2B, TRAJ41, TRAJ24, TRAJ23, HAUS4, MIR4707, AJUBA,
ACIN1, C14orf119, MDP1, ENSG00000260669, STXBP6, RPL27P1, AL121852.1, AP4S1, STRN3, ARHGAP5, ENSG00000258655, ENSG00000258897, SPTSSA, BAZ1A-AS1, SRP54, ENSG00000258704, FOXA1, TTC6, PNN, PNN-AS1, FKBP3, RN7SL2, AL627171.1, ENSG00000282885, ENSG00000214900,
DMAC2L, PSMC6, GNPNAT1, GNPNAT1-DT, ENSG00000285774, SAMD4A, TMEM260, AP5M1, EXOC5, TIMM9, KIAA0586, DAAM1, PPM1A, LOC101927702, TRMT5, SLC38A6, LINC03033, LINC01303, ENSG00000288928, HIF1A-AS3, MIR4706, CCDC196, RDH12, AL133313.1, ZFP36L1,
ZFYVE1, AC005280.1, PTGR2, ENTPD5, NPC2, ISCA2, FCF1, AREL1, YLPM1, ACYP1, ZC2HC1C, NEK9, AL049780.2, FOS, FLVCR2, LINC02288, STON2, GALC, RNU6-835P, HISLA, DGLUCY, LYSET, MOAP1, ENSG00000259066, UBR7,
GON7, BTBD7, UNC79, AL356017.1, VRK1, LINC02314, PPP2R5C, ENSG00000259088, EXOC3L4, TNFAIP2, ENSG00000259717, INF2, ENSG00000279495, TJP1, SLC12A6, ENSG00000287973, TUBAP11, DPH6, DPH6-DT, SPRED1, ENSG00000175779, EIF2AK4, BMF, INAFM2, RNA5SP392,
KNL1, RMDN3, GCHFR, RHOV, ENSG00000274798, INO80, TYRO3, ENSG00000259838, SNAP23, EPB42, TP53BP1, MAP1A, SERF2, MFAP1, ENSG00000259595, TRIM69, ENSG00000179362, SNORA41B, BLOC1S6, ENSG00000260170, AC090527.3, GALK2, COPS2, ENSG00000259467, ENSG00000273674,
MAPK6, LEO1, ENSG00000259709, MNS1, ENSG00000259477, ALDH1A2, BNIP2, TPM1, ENSG00000259498, APH1B, HERC1, SNX1, AC100830.2, AC100830.3, PIF1, CILP, PARP16, SNORA24B, DENND4A, ENSG00000289992, MAP2K1, ENSG00000259347, SMAD3, RPLP1, PKM,
HEXA, HEXA-AS1, ENSG00000260729, ARIH1, ENSG00000261423, STOML1, PPCDC, PTPN9, UBE2Q2, NRG4, ETFA, SCAPER, RCN2, AC090181.2, CHRNA5, CTSH, RNU6-667P, ZFAND6, LOC105370921, MEX3B, ENSG00000259315, ENSG00000279758, AC103876.1, ENSG00000286505, DET1,
ISG20, FANCI, MESP1, ANPEP, ZNF710, GDPGP1, CIB1, ENSG00000284626, FURIN, CRAT37, FAM174B, ENSG00000272888, ENSG00000289200, ENSG00000280304, MEF2A, LINS1, ASB7, POLR3K, SNRNP25, PIGQ, NHLRC4, STUB1, AL031600.2, ENSG00000219027, RPS2,
ENSG00000255198, ENSG00000255513, SNORA78, ZNF598, MLST8, TEDC2, ENSG00000260874, SNORA3C, AC004233.3, NAA60, ZNF597, DNASE1, ENSG00000280063, DNAJA3, ENSG00000275515, HMOX2, NMRAL1, MGRN1, UBN1, GLYR1, AC131649.1, ATF7IP2, MTND5P33, AC007014.1, LITAF,
SNN, NDE1, MARF1, MIR484, AC130651.1, TMC7, ENSG00000260430, TMC5-AS1, DNAH3, TNRC6A, AQP8, RABEP2, PAGR1, ENSG00000281348, CDIPT, CDIPTOSP, AC120114.2, HIRIP3, INO80E, TBX6, CD2BP2, ENSG00000260219, ZNF48, ZNF771, ZNF688,
AC002310.2, FBRS, PHKG2, BCL7C, AC135048.2, ORAI3, RUSF1, RUSF1-DT, ENSG00000259856, VPS35, MYLK3, BRD7, ENSG00000261092, LINC02128, CHD9, ENSG00000279764, OGFOD1, NUDT21, AC018552.3, AC018552.2, SPMIP8, TAT-AS1, PHLPP2, AP1G1, ATXN1L,
DHODH, AC009120.4, GLG1, GABARAPL2, DUXB, NUDT7, WWOX, AC027279.2, PKD1L2, CMIP, SLC38A8, MBTPS1, ENSG00000260018, ENSG00000261471, ENSG00000289423, ENSG00000260498, ZFPM1, ZFPM1-AS1, ENSG00000224888, APRT, AC009113.2, ENSG00000197912, VPS9D1, TCF25, TLCD3A,
CRK, MYO1C, WDR81, MIR22HG, OVCA2, AC090617.10, ENSG00000262810, SMG6, SRR, P2RX1, ATP2A3, ZNF232, ZNF232-AS1, C1QBP, EIF5A, TNFSF12, TNFSF12-TNFSF13, KDM6B, ENSG00000275011, ALOXE3, NDEL1, MYH10, ELAC2, HS3ST3B1, MGC12916,
ENSG00000230647, ENSG00000251537, AC005324.5, TTC19, ZSWIM7, UBB, AC093484.4, ENSG00000277108, SNORD49A, ALKBH5, EPN2-AS1, SPECC1, AC004702.1, DHRS7B, WSB1, MIR4522, VTN, SPAG5, ENSG00000227543, BLTP2, RAB34, RPL23A, FAM222B, ENSG00000264066, MIR451B,
MIR144, MIR4732, MIR451A, FLOT2, AC024267.6, MYO18A, NSRP1, AC104984.2, hsa-mir-423, MIR423, MIR3184, GOSR1, CRLF3, ATAD5, NF1, MIR4733HG, RHOT1, LNCMB1, TMEM98, SPACA3, CCL2, CCT6B, ZNF830, SLFN12, SLFN14,
AP2B1, LYZL6, MRM1, DUSP14, CWC25, MIR4727, ARL5C, MED1, PNMT, PGAP3, PSMD3, ENSG00000265799, LOC105371773, EIF1, JUP, ODAD4, NKIRAS2, DNAJC7, ATP6V0A1, WNK4, PSME3, AARSD1, RPL27, RND2, ARL4D,
LSM12, TMUB2, ASB16-AS1, ITGA2B, CCDC43, ENSG00000279879, HEXIM1, AC142472.1, ENSG00000261575, WNT3, ENSG00000264920, HOXB-AS4, ZNF652, ZNF652-AS1, ENSG00000249406, ANKRD40, LUC7L3, ENSG00000267452, SCPEP1, AKAP1, AKAP1-DT, ENSG00000279281, MKS1, LPO, LOC105371841,
MIR4736, RNU1-108P, PPM1E, PRR11, SKA2, MIR4729, MIR21, PPM1D, MRC2, ENSG00000279713, MARCHF10-AS1, AC005972.3, AC005828.3, AC005828.4, DCAF7, ENSG00000288894, STRADA, TCAM1P, ICAM2, MILR1, DDX5, CEP95, ENSG00000271779, PRKCA, ENSG00000289587,
PSMD12, RPL17P41, ENSG00000230258, NAT9, SLC38A12, FDXR, ATP5PD, KCTD2, SLC16A5, ARMC7, SUMO2, UNC13D, UBALD2, ENSG00000267518, PRPSAP1, ST6GALNAC1, LOC105274304, MXRA7, MFSD11, SRSF2, MIR636, LINC00868, SEC14L1, SNHG20, SCARNA16,
MIR6516, SEPTIN9, ENSG00000279572, TMC6, IL40, ENSG00000267737, SCAT1, CYTH1, TIMP2, ENSG00000262772, LINC01979, ENSG00000289689, SLC26A11, SGSH, AC127496.5, ENSG00000185168, PDE6G, P4HB, ARHGDIA, MAFG, MAFG-AS1, ASPSCR1, AC132872.1, LINC01970, NARF,
NARF-AS2, ENSG00000279744, AP001178.3, TYMS, ENSG00000176912, AP001178.1, RNU1-109P, ENSG00000266575, MYL12B, MYL12-AS1, LINC01895, TGIF1, ENSG00000262001, SCML2P1, RAB12, TXNDC2, SEH1L, RBBP8, AC090912.1, MIR4741, AC011731.1, RPL23AP77, RNF125, ENSG00000263917, RNF138,
ENSG00000265008, MAPRE2, GALNT1, MIR3929, RMP24, ENSG00000278986, AC055840.1, AC091151.5, SLC14A1, SIGLEC15, SMAD7, ME2, C18orf54, STARD6, AC100847.1, BCL2, AC015819.2, PTGR3, ZNF516-DT, ENSG00000267409, BSG, ENSG00000267751, CNN2, ENSG00000267736, RPS15,
C19orf25, REEP6, PCSK4, UQCR11, ENSG00000267059, AC005256.1, AC012615.5, PLEKHJ1, SF3A2, MIR6789, AC092068.1, MIR7850, SLC39A3, ENSG00000267001, ENSG00000288906, TLE2, GNA15-DT, TJP3, ENSG00000289254, PIAS4, YJU2, ENSG00000280247, DPP9, CATSPERD, LONP1,
ENSG00000289543, ALKBH7, TRIP10, GPR108, PNPLA6, STXBP2, AC008763.1, CERS4, MARCHF2, ANGPTL6, ICAM4, ATG4D, SMARCA4, MIR6886, EPOR, ENSG00000286132, ZNF20, FBXW9, AC018761.3, AC018761.2, KLF1, FARSA, LYL1, TRMT1, ENSG00000267598,
RFX1, AC022098.4, RLN3, ADGRE5, DDX39A, GIPC1, DNAJB1, AP1M1, AC020911.3, KLF2-DT, MED26, ENSG00000141979, USE1, MRPL34, MPV17L2, PDE4C, GDF15, ISYNA1, FKBP8, CRTC1, SUGP2, ARMC6, ENSG00000288837, SUGP1, MAU2,
ENSG00000259242, ZNF14, ENSG00000268995, AC005381.1, ERVE-5, URI1, AC011518.1, RHPN2, AC008738.2, KCTD15, LSM14A, HPN, HPN-AS1, ENSG00000285526, FXYD3, LSR, HAMP, ENSG00000289845, LINC01531, IGFLR1, ENSG00000280023, ZNF566, ZNF566-AS1, MAP4K1, EIF3K,
AC104534.1, NFKBIB, FBXO27, SYCN, ENSG00000213926, GMFG, ENSG00000290031, SAMD4B, AC011445.2, FBL, CCDC97, LOC105372401, TMEM91, ERICH4, CEACAM21, AC243960.1, ARHGEF1, ENSG00000213904, ZNF576, IRGQ, SRRM5, KCNN4, ENSG00000280087, EXOC3L2, RTN2,
EML2-AS1, ENSG00000279407, ENSG00000268879, CCDC8, LOC124904731, ENSG00000278999, SULT2A1, ELSPBP1, GRWD1, LMTK3, SPHK2, AC022154.1, RASIP1, HSD17B14, PPP1R15A, NUCB1, BAX, AC026803.2, FTL, HRC, PIH1D1, COX6CP7, KCNC3, ENSG00000289950, KLK1,
AC011473.3, KLK13, SIGLECL1, ENSG00000268957, ENSG00000269580, ZNF616, HMGN1P32, LENG1, LENG8, LENG8-AS1, GP6, TNNT1, DNAAF3-AS1, PTPRH, ENSG00000279063, ZNF628, ENSG00000269859, ZNF524, FIZ1, ENSG00000266907, ZNF552, ERVK3-1, ADI1, LOC124907725, COLEC11

Transcription factor: SOX6 (SRY-box transcription factor 6)
